Organism: Rattus norvegicus
Source: miEAA, GO Annotations indirect mature

microRNAs (1):
rno-miR-17-5p

microRNA set: oncostatin-M-mediated signaling pathway (GO:0038165)
